NuRD complex binding (GO:0120325)
Mus musculus, miEAA, GO Annotations indirect mature

microRNAs (21):
mmu-miR-105, mmu-miR-150-5p, mmu-miR-15a-5p, mmu-miR-1971, mmu-miR-1981-5p, mmu-miR-291a-3p, mmu-miR-294-3p, mmu-miR-295-3p, mmu-miR-302a-3p, mmu-miR-302b-3p, mmu-miR-302d-3p, mmu-miR-3110-5p, mmu-miR-329-3p, mmu-miR-362-3p, mmu-miR-377-3p, mmu-miR-466f-3p, mmu-miR-466i-3p, mmu-miR-466m-3p, mmu-miR-466o-3p, mmu-miR-5125, mmu-miR-5127
